regulation of anatomical structure morphogenesis (GO:0022603)
Caenorhabditis elegans, WormEnrichr library GO Biological Process GeneRIF

Set type: genes linked to the term through PubMed papers that mention both

Genes (76):
pha-4, daf-7, ham-3, dbl-1, hlh-2, vrk-1, sams-1, daf-2, alg-1, daf-28, blmp-1, kpc-1, unc-130, ire-1, mom-2, sig-7, cam-1, jmjd-1.2, pab-1, vhl-1, skn-1, ptrn-1, swsn-2.2, cdk-8, unc-62,
rab-5, efl-1, wsp-1, daf-12, let-418, cdc-42, dyn-1, elt-2, lin-40, mir-34, elt-7, ubr-1, daf-16, nhr-8, ubr-5, rbr-2, lin-28, cdc-25.2, nhr-49, mrck-1, glp-1, acn-1, ain-1, prdx-2, let-7,
rab-28, dapk-1, mir-35, hsp-90, eff-1, hlh-3, hlh-1, ain-2, vang-1, vha-20, lin-22, rpb-2, cacn-1, lin-12, unc-129, dma-1, vgln-1, hsp-12.2, lin-17, ced-3, pab-2, elc-2, lin-3, prg-1, nurf-1,
unc-55
